Gene set: PMC8020666-pnas.2015855118.sd07.xlsx-monkey DE NC24-List Of Genes Up-Regulated In AAMs As Compared To Apes At Baseline Using Cells Tha Have Been In Culture With No Treatment For 24 Hours
Species: Homo sapiens
Database: Enrichr library Rummagene signatures
Study: PMC8020666
Set type: gene sets mined from supplementary tables of open-access papers
Resource: https://rummagene.com/

Labelled up (269):
AASS, ABCG4, ABHD14A, ABHD16A, ABHD17C, ABHD6, ACTL7A, ACTR8, ADAMTSL5, AFAP1L2, AGPS, AIM2, AKIP1, AKNAD1, ALAS2, ANKRD46, AP1S1, APCDD1, APOD, ARPC1B, ARV1, ATP13A1, ATP6V0E2, ATXN7L1, B3GALNT1,
B3GLCT, BCAT2, BCL7C, BEND6, BLOC1S2, BMPR1B, BPHL, BST2, C1QTNF1, CACNA1A, CAT, CCNA2, CD48, CD52, CDC25A, CDK2, CDKN2C, CEP112, CEP120, CEP19, CEP70, CHPF, CHRNB1, CHST5, CHST6,
CLPTM1L, CNP, COG8, COL11A1, COMT, COX7A1, CPLANE1, CPSF3, CPSF4, CTSK, CUL7, CYB5A, DCAF8, DCTN2, DENND2A, DIRAS2, DNAI3, DUS2, DUSP23, DYNLRB2, DZIP3, ECRG4, EEF1AKMT1, EFCC1, ERCC6L2,
ESYT1, EYA2, F10, F5, FAH, FAM135A, FAM184B, FAM228B, FAM53A, FANCE, FANCG, FAXDC2, FBXO33, FBXW8, FER1L5, FHL2, FKBP3, FMC1, FMC1-LUC7L2, FN1, GALE, GDF9, GIMAP8, GLRB, GNPDA2,
GOT1, GPBAR1, GPR3, GRHL1, GRHL3, HADH, HAX1, HBB, HBD, HHIPL1, HJURP, HMOX2, HOPX, HOXB7, HSD17B6, HSD17B8, HSPA12B, HTR5A, IGF2BP3, IL24, IL7, ILKAP, INPP5F, IQCC, KBTBD8,
KCP, KIAA1549L, KIFC1, KIT, KRT222, LAMA3, LCA5, LGALS3, LGALS3BP, LGMN, LIN7B, LINGO1, LRRC20, LRRIQ3, LYPD1, MAG, MAOA, MAP3K14, MAPRE2, MARCHF1, MBP, MDM2, MED20, MINDY3, MIPEP,
MLXIP, MMD, MMP10, MOSPD3, MRPL13, MRPL34, MTCP1, MTERF2, MUC13, MYBPHL, NADK2, NCBP1, NCKAP1L, NDUFA8, NDUFB7, NELFB, NF2, NFS1, NKD2, NMNAT3, NOSTRIN, NOX1, NT5M, NTHL1, NUDCD3,
OCRL, PACC1, PAQR9, PARD3, PARS2, PCCA, PCDH1, PDE6H, PDRG1, PDZRN3, PEBP1, PGBD1, PGBD2, PLD3, PLPP2, PMVK, POLE4, PPFIBP2, PPP1R35, PTPA, PTPN22, PWWP3A, PXMP4, PYGB, QARS1,
RARB, RASL10A, RCOR2, REEP3, REEP5, RHBDF1, RHOBTB1, RIBC1, RIC8A, RIOX2, RNASE4, ROGDI, ROR2, RPS6KC1, RTTN, RWDD2B, RXFP4, SCML4, SEH1L, SELP, SEMA3G, SEMA4A, SEPTIN3, SFRP5, SLC22A17,
SLC25A16, SLC25A27, SLC2A8, SLC33A2, SLC35A2, SLC35D2, SLC35G1, SLC39A11, SLC46A3, SLC47A1, SLC47A2, SLC60A1, SMG6, SMIM19, SMIM7, SNRNP25, SRI, ST3GAL4, ST7L, SYK, SYNGR4, TAF6L, TBC1D14, TEDC1, TEKT2,
TESC, THSD1, THY1, TM6SF1, TMEM25, TMEM95, TMOD4, TOX2, TP73, TRAF4, TXNRD1, ULK2, UNC5D, UQCRC1, WASL, WRAP53, XPC, ZBTB32, ZNF219
